Regulator: HCLS1 (hematopoietic cell-specific Lyn substrate 1)
Species: Homo sapiens
Database: RegNetwork

Targets (20):
- SRC (SRC proto-oncogene, non-receptor tyrosine kinase)
- FGR (FGR proto-oncogene, Src family tyrosine kinase)
- SYK (spleen associated tyrosine kinase)
- HAX1 (HCLS1 associated protein X-1)
- LYN (LYN proto-oncogene, Src family tyrosine kinase)
- QKI (QKI, KH domain containing RNA binding)
- CD79A (CD79a molecule)
- ACTR2 (actin related protein 2)
- TJP1 (tight junction protein 1)
- ACTA1 (actin alpha 1, skeletal muscle)
- DNM1 (dynamin 1)
- MAP4K1 (mitogen-activated protein kinase kinase kinase kinase 1)
- CASP3 (caspase 3)
- DNM2 (dynamin 2)
- HS1BP3 (HCLS1 binding protein 3)
- DNM1L (dynamin 1L)
- WAS (WASP actin nucleation promoting factor)
- CSNK2A1 (casein kinase 2 alpha 1)
- SH2D4A (SH2 domain containing 4A)
- DNM3 (dynamin 3)
